NKX2-3 (NK2 homeobox 3)
Homo sapiens, ChEA3 tissue library, urinary

Content: genes co-expressed with the factor in samples of this tissue

Co-expressed genes (300):
HOXC12 HMGB3 GSG1L STUM NOVA2 CLPS CPA2 OAZ2 CPA1 HS3ST4 PNLIP CTRB2 CTRB1 CELA3A REPS2 RP5-1108M17.5 FOXB2 SYCN AMY2A RASGEF1C CPB1 CXXC4 SP8 DISP2 GP2
PNLIPRP2 CELA3B ZIC5 FOXF2 ELOA3P PLA2G1B MUM1 EGR3 KRT19P2 PKD1P1 FEZF2 HTATSF1 ECM1P1 ZFHX3 COL25A1 OBSCN SLC7A5P2 RP11-89C3.2 S1PR3 RP11-98J23.1 SHANK3 RP11-356I18.1 RP11-345E19.2 TNRC18 SDHAP2
RP11-49K24.9 PKHD1 GEMIN8P3 PKD1 NXPE2P1 KIF26A CELA2A POLR3KP1 CDK5R1 RP11-958N24.1 MAPK9 RPL9P16 POU3F3 UNC13C TBC1D4 USP17L5 KIF26B SDK2 PRSS1 NTN3 CELA2B TRRAP NKD2 PRSS2 CH17-39B16.5
KDM4B POU3F2 TNRC18P1 CICP14 SNED1 RP11-346C16.2 COL27A1 APC2 KMT2D SKI SKOR2 SSPOP FMR1 PRRC2B SBF1 TAS2R41 ZNF282 THSD4 MAPK8IP2 DIDO1 SINHCAFP3 SPRN RP11-670N15.2 ELOA2 MNX1
FREM1 UNKL SMIM45 INTS1 RP11-172C16.5 SLC38A9 XRCC3 ZC3H4 MTCL2 PANK4 LMTK1 HMX1 AC009299.5 TANC1 RP11-578F21.10 PLCB1 PKNOX2 FOXK1 MBD3 SYNE1 CRAMP1 PKD1P6 RP11-1212A22.1 INSM1 TSC2
RP11-111A24.1 FSCN1P1 PGAP1 HECTD4 CARM1 CNNM3 CAPN15 FTH1P26 RPTOR KMT2B GSE1 NUTM2A PPP1R3F ADAT3 HTT CYP2D6 PRRC2A BRF1 KANSL3 ASPNAT BRD1 FOXO3B ISL2 PBX2P1 GCN1
AJM1 STARD9 TCAF1P1 RP11-2C24.5 EVC PPP1R26P1 FBXL19 DNAH1 ZNF324 CBX6 EPHA8 TUBBP1 CCDC57 KRT18P17 ZNF687 ZNF316 ZBTB12BP ELOA3DP CTB-33G10.1 LRP3 IGHMBP2 RP11-126O22.6 TUBB8P4 CTB-133G6.1 SCAF1
PHRF1 GEMIN4 CAPN10 TIGD5 RP11-627K11.1 LRFN1 HDAC4 RP11-208G20.3 WDR86 FZD9 CTU1 ELK2AP BSN TUBGCP6 WIZ CABIN1 BAK1P2 ATRNL1 SOCS7 NPM1P14 QRICH2 NPM1P40 RPSAP46 GAPDHP2 OR52B5P
RPS26P28 TAS1R3 AC003006.7 RP11-169E6.3 RPL27AP5 EEF1GP5 MAD1L1 EDC3 FOXB1 PEX6 ARHGEF17 CTD-2571E19.3 SLC25A1P3 FEM1AP2 RP11-12D5.5 RP11-424C20.2 METTL8P1 RP11-175B9.2 FKBP4P6 URB2 DHX34 AARS2 RP11-125H8.1 FAM90A9 POLG
AC037459.4 FEV CCDC187 ZNF598 PPP6R2 FASTK RPSAP4 TBPL2 FKRP CTD-2375G15.1 H2AC3P CERS1 LRRC47 AC003002.4 TNRC18P3 RP3-347M6.2 CASKIN1 RP11-254A17.1 PHB1P11 DMRTA2 EEF1A1P2 DOT1L EML2 TAOK2 TLX3
LMTK2 NXT1P1 EIF4A1P7 RP11-183E9.2 MAP3K10 RPL4P5 GTPBP3 RP11-90H3.1 PRR12 BRSK2 HYDIN ZBED4 ZNF536 TLE3 DACH2 ZNF703 ETF1P1 P2RY11 PHB1P3 NBPF17P RPSAP2 ACTBP8 RPS2P6 AC103564.6 GBX2
JPH3 SEMA4D PRELID3BP6 UTRN HMX3 RPL7P54 FCGR2A PAICSP6 RCC2P7 RP11-41L14.1 SMG1P4 CDAN1 RP11-476M19.1 TUBBP10 GBP1P1 AC002069.5 ZDHHC14 YY1 DHX30 FAM90A14 RNPS1P1 CSNK1G2P1 HNRNPCP6 ATP1A3 TUBB8P8
